Rett syndrome
Xenopus tropicalis, Alliance of Genome Resources disease annotations

A pervasive developmental disease that is characterized by normal early growth and development followed by a slowing of development, loss of purposeful use of the hands, distinctive hand movements, slowed brain and head growth, problems with walking, seizures, and intellectual disability.

Identifier: DOID:1206
Synonyms: autism, dementia, ataxia, and loss of purposeful hand use; autism, dementia, ataxia, loss of purposeful hand use syndrome; cerebroatrophic hyperammonemia; cerebroatrophic hyperammonemias; Rett's disorder; Rett's syndrome
Parent terms: is a pervasive developmental disorder; is a syndrome; is a X-Linked Intellectual Developmental Disorders
Child terms with annotated genes: congenital variant of Rett syndrome (1); developmental and epileptic encephalopathy 2 (1)
Evidence codes: IEA electronic annotation

Associated genes (4):
- adipoq (adiponectin, C1Q and collagen domain containing): marker via orthology, IEA based on ADIPOQ (Hsa)
- foxg1 (forkhead box G1): implicated via orthology, IEA based on Foxg1 (Mmu)
- cdkl5 (cyclin dependent kinase like 5): implicated via orthology, IEA based on CDKL5 (Hsa)
- mecp2 (methyl-CpG binding protein 2): implicated via orthology, IEA based on MECP2 (Hsa), Mecp2 (Mmu), Mecp2 (Rno), mecp2 (Dre)
